Transcription factor: ZNF469 (zinc finger protein 469)
Species: Homo sapiens
Database: ChEA3 tissue library, breast
Content: genes co-expressed with the factor in samples of this tissue

Co-expressed genes (300):
SAMD4B, GPSM1, MFGE8, COL27A1, P3H3, KMT2B, WNK2, OPLAH, EN1, NRBP2, AHDC1, ATN1, NFIX, RASD2, GRAMD1A, HSF1, TCF7L1, ZSWIM4, ANKRD11, PKD1P6, CABIN1, EMILIN1, BGN, CICP14, SCARF2,
COL6A2, SCRIB, ZC3H3, BICRA, MTSS2, SGIP1, PKD1, MROH1, B4GALT2, SMO, TTYH1, MYO9B, NUMBL, SH3BP2, RP11-1212A22.1, TRIM56, BAHCC1, PIP5K1C, COL6A1, INPP5E, TUBGCP6, TOM1, MAP1S, ZBTB20, LMF2,
NFIC, RP11-958N24.1, TMEM63A, ARHGEF10L, PLEKHG2, ZNF865, MAU2, PI4KAP2, CDC42EP1, PML, ZMIZ2, SZT2, NCOR2, CIMAP1B, C1RL, KIF7, SPDYE16, SLC38A9, TYMP, SNAPC4, BOP1, GLI4, OBSCN, MGRN1, HAUS5,
LZTR1, DENND2B, MAGED4, PRR12, ZC3H7B, CAPN15, SCAF1, SBNO2, HAPLN3, PTP4A3, FARP1, EFEMP2, SOX10, BTBD2, MIB2, DMWD, EXTL1, CIC, COL18A1, GLIS2, SIX5, WIZ, LOXL1, PPP1R12C, MICAL3,
ETV6, SLC12A7, RP11-274B21.3, FBXO46, ZNF358, ABHD17A, BRD1, PKD1P1, MAP2K7, ZDHHC8, GGA1, RCN3, PHRF1, CPSF1, FAM157A, RP11-206L10.2, MAST2, SPPL2B, CLEC11A, BRD4, ADAMTS10, MED25, TECPR1, SYMPK, CSPG4,
PPARD, NOTCH3, ZYX, FASTK, POLRMT, MDFI, MXRA8, TRABD, SH2B2, RGMA, LZTS2, POLR2J3, LENG8, MVP, TRIM17, COL16A1, ARHGEF17, EPHB3, TRAPPC12, SH3PXD2B, ZFTRAF1, KB-1073A2.1, MEX3A, TNK2, PLEKHM2,
DNM1, AC093826.1, PALD1, MAP3K6, TMEM259, SKI, DMPK, RUSC2, PRELP, TCIRG1, CAPN10, TNRC18, ZC3H4, TBX1, LPP, SEPTIN5, WWP2, NACAD, LRCH4, INTS1, SUPT5H, CACNA1C, ARHGEF25, ARHGAP33, ADAMTS2,
B4GALNT4, LRP3, RP11-514P8.6, DRD4, SLC38A10, FOXK1, TYK2, ZNF213, SORBS2, EP400P1, ZFP41, PPM1F, MCM5, LTBP3, CFLAR, PRSS53, PCOLCE, GATD1, RAB3IL1, FCF1P7, FAAP100, MLXIP, ITPKB, EFS, FES,
TAF1C, AGAP3, PPP6R2, FHIP2B, STAG3L3, DDX11, CTIF, WDR81, FBRSL1, ADAMTS7, CD248, MEGF6, RRP7BP, MICAL1, CLSTN3, FRMD8, HDAC10, TRO, C1orf198, MAPK8IP3, ADCK5, NCKAP5L, STK25, SDC3, S100A1,
CLEC18A, SMARCA4, SLC27A1, LIMK1, TTYH3, ZNF462, GABBR1, COL1A1, DOT1L, PDLIM2, TOP3B, KCNC4, RP11-384K6.6, COL5A1, ALKAL2, TRIM38, EHMT2, SPDYE3, LYNX1, ARSA, ISLR, NPIPA1, FOXP4, KRABD3, MUM1,
NISCH, SF3A2, SPDYE6, RP11-252A24.8, NPR2, SPON2, SOX4, COLEC12, ZNF276, C1orf159, COL9A2, CSNK1G2, NPIPB5, PROSER3, ST8SIA1, ZNF862, OAZ2, ARID1B, ZNF444, ARHGEF1, RAI1, HMGXB4, CEP170B, PDLIM7, SPDYE1,
MIIP, NKD2, LMF1, PLEKHM1P1, ARHGEF40, KMT2E, CHKB, PTPRF, C15orf40, TBKBP1, CTD-2318O12.1, SRRM2, NPIPB4, EPN1, GIGYF1, PHETA2, ADAMTS13, MIER2, PAK4, RP11-192H23.4, SMTN, PPP1R16A, HDAC5, HGS, AKAP9
